# M1 macrophage, Bone

Organism: Mus musculus
Source: CellMarker 2.0
Tissue: Bone
Condition: normal

Marker genes (4):
- Cd86 (CD86 antigen): experiment (PMID 31520798)
- FcRI: experiment (PMID 31520798)
- Il1 (interleukin 1 complex): experiment (PMID 31520798)
- Il6 (interleukin 6): experiment (PMID 31520798)

Cell Ontology: CL:0000863
Papers: Macrophage M1/M2 polarization and rheumatoid arthritis: A systematic review. Autoimmunity reviews 2019 (PMID 31520798)
